Organism: Homo sapiens
Source: Human Phenotype Ontology gene annotations

Genes with this phenotype in their diseases (2):
- TRAF7 (TNF receptor associated factor 7): cardiac, facial, and digital anomalies with developmental delay (OMIM:618164, 3/7)
- IRX5 (iroquois homeobox 5): craniofacial dysplasia - osteopenia syndrome (OMIM:611174, 5/5)

Phenotype: Abnormal number of hair whorls
More than two clockwise hair whorls.
Identifier: HP:0010813
Synonyms: Abnormal number of hair swirls; Double crown (hair whorls); Extra hair swirls; Extra hair whorl; Supernumary hair swirls; Supernumary hair whorl
Parent terms: is a Abnormal hair whorl
